Organism: Homo sapiens
Source: Harmonizome dataset GAD Gene-Disease Associations
Set type: disease
Association: gene-disease associations curated from genetic association studies
Measurement: genetic association by data aggregation from genome-wide association and other genetic association studies

Genes (1):
GSK3B

Gene set: hepatocellular carcinoma.
A primary malignant neoplasm of epithelial liver cells. It ranges from a well-differentiated tumor with EPITHELIAL CELLS indistinguishable from normal HEPATOCYTES to a poorly differentiated neoplasm. The cells may be uniform or markedly pleomorphic, or form GIANT CELLS. Several classification schemes have been suggested.. Tumors or cancer of the LIVER.|A malignant tumor that arises from hepatocytes. Hepatocellular carcinoma is relatively rare in the United States but very common in all African countries south of the Sahara and in Southeast Asia. Most cases are seen in patients over the age of 50 years, but this tumor can also occur in younger individuals and even in children. Hepatocellular carcinoma is more common in males than females and is associated with hepatitis B, hepatitis C, chronic alcohol abuse and cirrhosis. Serum elevation of alpha-fetoprotein occurs in a large percentage of patients with hepatocellular carcinoma. Grossly, hepatocellular carcinoma may present as a single mass, as multiple nodules, or as diffuse liver involvement. Microscopically, there is a wide range of differentiation from tumor to tumor (well differentiated to poorly differentiated tumors). Hepatocellular carcinomas quickly metastasize to regional lymph nodes and lung. The overall median survival of untreated liver cell carcinoma is about 4 months. The most effective treatment of hepatocellular carcinoma is complete resection of the tumor. Lately, an increasing number of tumors have been treated with liver transplantation. --2002|A malignant tumor that arises from hepatocytes. Hepatocellular carcinoma is relatively rare in the United States but very common in all African countries south of the Sahara and in Southeast Asia. Most cases are seen in patients over the age of 50 years, but this tumor can also occur in younger individuals and even in children. Hepatocellular carcinoma is more common in males than females and is associated with hepatitis B, hepatitis C, chronic alcohol abuse and cirrhosis. Serum elevation of alpha-fetoprotein occurs in a large percentage of patients with hepatocellular carcinoma. Grossly, hepatocellular carcinoma may present as a single mass, as multiple nodules, or as diffuse liver involvement. Microscopically, there is a wide range of differentiation from tumor to tumor (well differentiated to poorly differentiated tumors). Hepatocellular carcinomas quickly metastasize to regional lymph nodes and lung. The overall median survival of untreated liver cell carcinoma is about 4 months. The most effective treatment of hepatocellular carcinoma is complete resection of the tumor. Lately, an increasing number of tumors have been treated with liver transplantation. (Experimental Factor Ontology, EFO_0000182)
